Organism: Homo sapiens
Source: Enrichr library Rare Diseases AutoRIF ARCHS4 Predictions
Set type: genes associated with a disease
Resource: https://amp.pharm.mssm.edu/geneshot/

Genes (200):
ABCA2, ABR, ACAP3, ACSL1, ADAM11, ADGRB2, ADORA1, AGAP2, AK5, APLP1, AQP4, ARHGEF11, ARHGEF4, ARL8A, ASPNAT, ATP1A2, ATP1A3, ATP1B2, ATP2B2, ATP6V0A1, B3GAT1, BRSK1, BSN, CA11, CABP1,
CADM3, CADM4, CALM3, CAMK2A, CAMK2B, CAMKK2, CAMTA2, CARNS1, CDK18, CEND1, CERS1, CHN1, CLIP2, CLIP3, CLSTN3, CNDP1, CNP, CPLX1, CPLX2, DAAM2, DBNDD2, DENND5A, DIRAS2, DLG4, DLGAP1,
DNAJB2, DNAJC6, DNM1, EPB41L3, ERMN, FA2H, FAIM2, FAM131B, FAM163B, FAM168A, FBXL16, FGF1, FMNL2, GABBR1, GABRD, GAS7, GDI1, GNAO1, GPR37, GPR37L1, GPRC5B, GRIN1, GRINA, HAPLN2, HCN2,
HIPK2, HPCAL4, IDS, IGSF8, IQSEC1, ITPK1, ITPKB, KCNA2, KCNC1, KCNH3, KCNJ10, KCNJ9, KCNS1, KCNT1, KIAA0513, KIF1A, KIF5A, LGI3, LMTK1, LMTK3, LYNX1, MAG, MAP1A, MAP3K10, MAP6D1,
MAPK8IP1, MAPK8IP2, MAPK8IP3, MBP, MOBP, MOG, MTSS2, MTURN, MYRF, NACC2, NAPB, NCDN, NCS1, NDRG2, NDRG4, NFASC, NGEF, NINJ1, NPTXR, NRGN, NRXN2, OGFRL1, OPALIN, PACSIN1, PAQR6,
PDZD4, PEX5L, PFKFB3, PHYHIP, PI4KA, PIP5K1C, PLEKHB1, PLEKHH1, PLEKHM2, PLP1, PLXNB3, PNMA8B, PPP2R2C, PPP3R1, PRKAR1B, PRR18, PSD, PTGDS, RAB6B, RALGDS, RAPGEF4, RAPGEF5, RIMS3, RNF19B, RP5-1187M17.10,
RPH3A, RUNDC3A, S100B, SCAMP5, SCD5, SCN1B, SEPTIN4, SIK3, SIRPA, SLC12A5, SLC17A7, SLC1A2, SLC22A17, SLC25A18, SLC5A11, SLC6A1, SLC6A17, SLC8A2, SNAP25, SNAP91, SNCB, SNPH, SOD2, SORT1, SPTBN4,
SRCIN1, STX1B, STXBP1, SV2B, SYN1, SYN2, SYP, SYT11, TEF, THRA, TMEM144, TMEM151A, TMEM151B, TMEM235, TMOD2, TOLLIP, TP53INP2, TPPP, TRAF1, TSC22D4, TTYH2, TUBB4A, VAMP2, VSNL1, WBP2

Gene list: Canavan disease
